Organism: Homo sapiens
Source: Harmonizome dataset InterPro Predicted Protein Domain Annotations
Set type: protein domain
Association: protein-protein domain associations by sequence similarity to domain signatures
Measurement: association by computational motif search

Genes (13):
- DNAH11 (dynein axonemal heavy chain 11)
- DYNC1H1 (dynein cytoplasmic 1 heavy chain 1)
- DNAH2 (dynein axonemal heavy chain 2)
- DNAH10 (dynein axonemal heavy chain 10)
- DNAH1 (dynein axonemal heavy chain 1)
- DNAH8 (dynein axonemal heavy chain 8)
- DYNC2H1 (dynein cytoplasmic 2 heavy chain 1)
- DNAH6 (dynein axonemal heavy chain 6)
- DNAH5 (dynein axonemal heavy chain 5)
- MDN1 (midasin AAA ATPase 1)
- DNAH12 (dynein axonemal heavy chain 12)
- VWA8 (von Willebrand factor A domain containing 8)
- DNAH9 (dynein axonemal heavy chain 9)

Gene set: ATPase, dynein-related, AAA domain
Link: https://www.ebi.ac.uk/interpro/entry/IPR011704
